tetany
Homo sapiens, Harmonizome dataset HPO Gene-Disease Associations

A disorder characterized by muscle twitches, cramps, and carpopedal spasm, and when severe, laryngospasm and seizures. This condition is associated with unstable depolarization of axonal membranes, primarily in the peripheral nervous system. (Human Phenotype Ontology, HP_0001281)

Link: http://compbio.charite.de/hpoweb/showterm?id=HP:0001281
Set type: phenotype
Association: gene-phenotype associations by mapping disease genes to disease phenotypes
Measurement: association by data aggregation

Genes (11):
SLC12A1, PTH, TBCE, TCIRG1, CLDN16, KCNJ1, TRPM6, GCM2, SLC12A3, CASR, TBX1
